NONHSAG030032
Homo sapiens, miEAA, NPInter mature

microRNAs (5):
- hsa-miR-503-3p
- hsa-miR-423-5p
- hsa-miR-542-3p
- hsa-miR-4458
- hsa-miR-744-3p
